GO term: manganese ion transmembrane transporter activity
Species: Macaca mulatta
Database: Gene Ontology annotations
Description: Enables the transfer of manganese (Mn) ions from one side of a membrane to the other.
Identifier: GO:0005384
Parent terms: is a transition metal ion transmembrane transporter activity
Child terms with annotated genes: P-type manganese transporter activity (2); calcium:manganese antiporter activity (1)
Aspect: molecular function
Evidence codes: IBA biological aspect of ancestor; IEA electronic annotation

Genes annotated directly (5):
- TMEM165 (transmembrane protein 165): enables, IBA
- SLC39A14 (solute carrier family 39 member 14): enables, IEA
- SLC11A1 (solute carrier family 11 member 1): enables, IBA; IEA
- SLC11A2 (solute carrier family 11 member 2): enables, IEA; IBA
- SLC30A10 (solute carrier family 30 member 10): enables, IEA

Further genes annotated to more specific terms (2):
- ATP2C1 (ATPase secretory pathway Ca2+ transporting 1)
- ATP2C2 (ATPase secretory pathway Ca2+ transporting 2)
